Organism: Homo sapiens
Source: Enrichr library Rare Diseases GeneRIF ARCHS4 Predictions
Set type: genes associated with a disease
Resource: https://www.ncbi.nlm.nih.gov/gene/about-generif

Genes (200):
FAM168B, UPF1, CLPTM1, ZC3H7B, NFIC, TEAD1, ZER1, GNB1, PRRC2B, PDGFRB, ABL1, SCAF1, ANKRD52, CD81, ARHGAP35, TSPAN9, PRRC2A, TAOK2, SH3PXD2A, NOTCH3, MPRIP, BOK, IGF2R, MTSS2, NID1,
ZNF358, INPPL1, GANAB, TNRC18, DYNC1H1, KIF13A, KDM5C, EPHX1, MYO1C, CMTM4, BCL9L, SKI, CHD3, ECE1, PLCG1, PIP5K1C, RUSF1, MEGF8, LTBP3, RAB11FIP5, HTRA1, PACS1, SERPINH1, RAB5B, VASN,
OBSL1, BCAR1, ZNF664, ACAP3, TNS2, DNAJB2, AP3D1, NFIX, JCAD, MMP15, KIF1C, RAD23B, PTPRS, ZHX3, SNX33, MRC2, BCL2L2, SGSM2, WFS1, NLGN2, POFUT2, MXRA8, TRIO, GPR107, EFEMP2,
ARHGEF17, PTK7, ADD1, EPAS1, GBF1, CHST3, NFE2L1, FAM168A, HDLBP, CKAP4, DVL3, SIN3B, MLLT1, APP, DAB2IP, ERF, MXRA7, NOMO1, TFE3, SPTAN1, TMEM184B, PIK3R2, ATP2A2, COL16A1, LRP10,
COL5A1, EXOC7, PRKACA, RALGAPB, SLC12A4, DYNC1LI2, AFF4, CLSTN3, ERGIC1, PKD1, ADGRA2, ATN1, CDC42BPB, RXRA, ZBTB47, SRRM2, LRP1, TRIM8, PHF2, DAG1, DDR1, NACC2, SPTBN1, SBF1, FGFRL1,
AKT1, PHC2, RAI1, PLXNB1, LAMB2, DYNLL2, TM9SF4, RERE, CIC, SEC16A, ARHGEF11, RRBP1, NUCB1, PRR12, CNOT12, AHCYL1, TMEM63B, SREBF2, CTNNA1, SEC61A1, RHOB, HS6ST1, CHPF, GTF3C1, TOM1L2,
ZSWIM8, BAG6, NCOR2, CTIF, NOMO2, TNPO2, LAMB1, ULK1, COL18A1, BTBD2, NUMA1, ARHGEF12, SORT1, ATRN, SUPT6H, GNB2, PTPN23, COL6A1, RP11-958N24.1, TBC1D9B, CTNND1, SELENON, CEP170B, H6PD, MAP4,
MGRN1, NOP9, MTCL2, UBE2H, LRP5, NDST1, ZBTB4, PLXNB2, SYT7, SLC39A7, DGCR2, PLXNA1, LAMC1, POR, FKBP10, TIMP2, CUEDC1, SH3BP5L, WDTC1, MINK1, INTS1, ZCCHC24, EPB41L1, DCTN1, ATXN7L3

Gene list: McCune Albright syndrome
